Unfolded Protein Response (UPR)
Rattus norvegicus, Reactome, Enrichment Map gene sets

Identifier: 10185351
Note: members projected from human orthologs

Genes (11):
- Mbtps1 (membrane-bound transcription factor peptidase, site 1)
- Eif2s3 (eukaryotic translation initiation factor 2 subunit gamma)
- Ern1 (endoplasmic reticulum to nucleus signaling 1)
- Eif2s2 (eukaryotic translation initiation factor 2 subunit beta)
- Atf6b (activating transcription factor 6 beta)
- Eif2ak3 (eukaryotic translation initiation factor 2 alpha kinase 3)
- Creb3 (cAMP responsive element binding protein 3)
- Creb3l3 (cAMP responsive element binding protein 3-like 3)
- Atf6 (activating transcription factor 6)
- Crebrf (CREB3 regulatory factor)
- Eif2s1 (eukaryotic translation initiation factor 2 subunit alpha)
